Organism: Canis lupus familiaris
Source: Gene Ontology annotations
Aspect: cellular component
Evidence codes: IEA electronic annotation

Genes annotated directly (1):
- DAB2IP (DAB2 interacting protein): located in, IEA

GO term: parallel fiber
A parallel fiber results from the bifurcation of a cerebellar granule cell axon in the molecular layer into two diametrically opposed branches, that are oriented parallel to the long axis of the folium.
Identifier: GO:1990032
Parent terms: is a axon
